Organism: Homo sapiens
Source: Gene Ontology annotations
Aspect: biological process
Evidence codes: IEA electronic annotation; ISS sequence or structural similarity

Genes annotated directly (7):
- NR3C1 (nuclear receptor subfamily 3 group C member 1): involved in, IEA
- IL4 (interleukin 4): involved in, ISS (occurs in microglial cell; occurs in presumptive midbrain)
- VPS54 (VPS54 subunit of GARP complex): involved in, IEA
- ADCY1 (adenylate cyclase 1): involved in, ISS; IEA
- TREM2 (triggering receptor expressed on myeloid cells 2): involved in, IEA
- IFNG (interferon gamma): involved in, ISS (occurs in microglial cell; occurs in presumptive midbrain)
- ADCY8 (adenylate cyclase 8): involved in, ISS

Further genes annotated to more specific terms (37):
ADORA2A AGER AIF1 APP AZU1 C1QA C5AR1 CLU CNTF CX3CL1 CX3CR1 FPR2 GRN IFNGR1 IFNGR2 IL10 IL10RA IL13 IL1B IL1R1 IL1RAP IL33 ITGAM ITGB1 ITGB2
JAK2 LRP1 MAPT MIR181C PSEN1 SNCA TLR1 TLR6 TLR9 TNF TNFRSF1A TYROBP

GO term: neuroinflammatory response
The immediate defensive reaction by neural vertebrate tissue to infection or injury caused by chemical or physical agents.
Identifier: GO:0150076
Synonyms: nerve tissue inflammatory response; nervous tissue inflammatory response; neural tissue inflammatory response
Parent terms: is a inflammatory response
Child terms with annotated genes: glial cell activation (38); reactive gliosis (1)
